TFIIIC-class transcription factor complex binding (GO:0001156)
Homo sapiens, miEAA, GO Annotations indirect mature

microRNAs (76):
hsa-let-7c-5p, hsa-miR-100-5p, hsa-miR-101-3p, hsa-miR-1182, hsa-miR-1184, hsa-miR-125a-5p, hsa-miR-128-3p, hsa-miR-1304-3p, hsa-miR-1343-3p, hsa-miR-144-3p, hsa-miR-150-5p, hsa-miR-155-5p, hsa-miR-16-5p, hsa-miR-181b-5p, hsa-miR-183-3p, hsa-miR-186-5p, hsa-miR-193a-5p, hsa-miR-194-3p, hsa-miR-196b-5p, hsa-miR-199a-3p, hsa-miR-205-5p, hsa-miR-215-3p, hsa-miR-218-5p, hsa-miR-224-5p, hsa-miR-2681-3p,
hsa-miR-27a-3p, hsa-miR-27b-3p, hsa-miR-30b-5p, hsa-miR-3120-5p, hsa-miR-3133, hsa-miR-3182, hsa-miR-3188, hsa-miR-3614-3p, hsa-miR-3646, hsa-miR-373-3p, hsa-miR-378g, hsa-miR-4418, hsa-miR-4437, hsa-miR-4452, hsa-miR-4495, hsa-miR-4511, hsa-miR-4524b-3p, hsa-miR-4652-3p, hsa-miR-4659a-3p, hsa-miR-4659b-3p, hsa-miR-4674, hsa-miR-4698, hsa-miR-4714-3p, hsa-miR-4743-3p, hsa-miR-4764-3p,
hsa-miR-4778-3p, hsa-miR-4793-5p, hsa-miR-496, hsa-miR-497-5p, hsa-miR-509-3-5p, hsa-miR-509-5p, hsa-miR-5193, hsa-miR-5196-3p, hsa-miR-520c-3p, hsa-miR-5693, hsa-miR-6074, hsa-miR-660-3p, hsa-miR-6740-3p, hsa-miR-6742-3p, hsa-miR-6773-3p, hsa-miR-6783-3p, hsa-miR-6852-5p, hsa-miR-6888-3p, hsa-miR-6890-3p, hsa-miR-7156-3p, hsa-miR-744-5p, hsa-miR-8063, hsa-miR-939-3p, hsa-miR-944, hsa-miR-99a-5p,
hsa-miR-99b-5p
